Structure: abdominal segment 3
Species: Drosophila melanogaster
Database: Alliance of Genome Resources curated wild-type expression
Description: Third most anterior segment of the abdomen.
Identifier: FBbt:00000024
Parent terms: is a anterior abdominal segment
Child terms with annotated genes: embryonic abdominal segment 3 (2); larval abdominal segment 3 (1); abdominal 3 neuroblast NB3-5 (1); abdominal segment 3 anterior compartment (1)

Genes expressed here (2):
- nub (nubbin): (embryonic stage 12, RNA in situ) PMID:1685891; (embryonic stage 13, RNA in situ) PMID:1685891
- pdm2 (POU domain protein 2): (embryonic stage 13, RNA in situ) PMID:1685891; (embryonic stage 12, RNA in situ) PMID:1685891

Further genes annotated to more specific terms (5):
Ubx Dh44 T48 zfh2 dpp
